Organism: Mus musculus
Source: Mouse Genome Informatics, Mammalian Phenotype annotations of single-gene genotypes

Genes whose perturbation gives this phenotype (27):
- 1700016L21Rik (RIKEN cDNA 1700016L21 gene): 1700016L21Rik<Tg(Itgax-HBEGF/EGFP)57Lan>/0 PMID:17911589
- Aire (autoimmune regulator): Aire<tm1Mand>/Aire<+> PMID:18414681; Aire<tm1.1Doi>/Aire<tm1.1Doi> PMID:18414681; Aire<tm1Mand>/Aire<tm1.1Doi> PMID:18414681
- B2m (beta-2 microglobulin): B2m<tm1Unc>/B2m<tm1Unc> PMID:8258349
- Cd38 (CD38 antigen): Cd38<tm1Lnd>/Cd38<tm1Lnd> PMID:16585549
- Ciita (class II transactivator): Ciita<tm1Ccum>/Ciita<tm1Ccum> PMID:15446308
- Ctsb (cathepsin B): Ctsb<tm1Jde>/Ctsb<tm1Jde> PMID:19664906; Ctsb<tm1Jde>/Ctsb<+> PMID:19664906
- Ctsl (cathepsin L): Ctsl<tm1Cptr>/Ctsl<+> PMID:19664906
- Ctss (cathepsin S): Ctss<tm1Eae>/Ctss<tm1Eae> PMID:19664906; Ctss<tm1Eae>/Ctss<+> PMID:19664906
- E2f1 (E2F transcription factor 1): E2f1<tm1Meg>/E2f1<tm1Meg> PMID:15470032
- Flicr (Foxp3 regulating long intergenic noncoding RNA): Flicr<em1Doi>/Flicr<em1Doi> PMID:28396406
- H2 (histocompatibility-2, MHC): H2<h4>/H2<h4> PMID:8350054; H2<h2>/H2<h2> PMID:8350054; H2<i7>/H2<g7> PMID:8350054
- H2-Ab1 (histocompatibility 2, class II antigen A, beta 1): H2-Ab1<b-tm1Doi>/H2-Ab1<b-tm1Doi> PMID:8258349; H2-Ab1<b-tm1Doi>/H2-Ab1<+> PMID:8258349
- Icos (inducible T cell co-stimulator): Icos<tm1Flv>/Icos<tm1Flv> PMID:18292537; Icos<tm1Flv>/Icos<+> PMID:18292537
- Ighm (immunoglobulin heavy constant mu): Ighm<tm1Cgn>/Ighm<tm1Cgn> PMID:15448087
- Il4 (interleukin 4): Il4<tm1Cgn>/Il4<tm1Cgn> PMID:9703318
- Ins2 (insulin II): Ins2<tm1Jja>/Ins2<tm1Jja> PMID:12925730
- Irak3 (interleukin-1 receptor-associated kinase 3): Irak3<tm1Flv>/Irak3<tm1Flv> PMID:24696448
- Mbd2 (methyl-CpG binding domain protein 2): Mbd2<tm1Bh>/Mbd2<tm1Bh> PMID:34420035
- Mertk (MER proto-oncogene tyrosine kinase): Mertk<tm1Gkm>/Mertk<tm1Gkm> PMID:19251650
- Mtus1 (mitochondrial tumor suppressor 1): Mtus1<Gt(RRA048)Byg>/Mtus1<Gt(RRA048)Byg> PMID:22200760
- Pdcd1lg2 (programmed cell death 1 ligand 2): Pdcd1lg2<tm3Shr>/Pdcd1lg2<tm3Shr> PMID:16606670
- Pla2g4a (phospholipase A2, group IVA (cytosolic, calcium-dependent)): Pla2g4a<tm1Tksh>/Pla2g4a<tm1Tksh> PMID:15996660
- Prf1 (perforin 1 (pore forming protein)): Prf1<tm1Sdz>/Prf1<tm1Sdz> PMID:9314549; Prf1<tm1Sdz>/Prf1<+> PMID:9314549
- Ptprn (protein tyrosine phosphatase receptor type N): Ptprn<tm1Aln>/Ptprn<tm1Aln> PMID:14614561
- Rapgef3 (Rap guanine nucleotide exchange factor (GEF) 3): Rapgef3<tm1Skc>/Rapgef3<tm1Skc> PMID:23825225
- Tlr2 (toll-like receptor 2): Tlr2<tm1Aki>/Tlr2<tm1Aki> PMID:17707128
- Tnfrsf9 (tumor necrosis factor receptor superfamily, member 9): Tnfrsf9<em1Ygch>/Tnfrsf9<em1Ygch> PMID:23974926; Tnfrsf9<em2Ygch>/Tnfrsf9<em2Ygch> PMID:23974926

Phenotype: insulitis
a histological change in the islets of Langerhans characterized by edema and the infiltration of small numbers of white blood cells
Identifier: MP:0004031
Synonyms: intra-insulitis
Parent terms: is a pancreas inflammation
